# RP11-229P13.22

Organism: Homo sapiens
Source: miEAA, NPInter mature

microRNAs (1):
hsa-miR-34a-3p
